N'-(2,4-DIHYDROXYBENZYLIDENE)ISONICOTINOHYDRAZIDE
Homo sapiens, DGIdb

Targets (4):
- KDM4A (lysine demethylase 4A): DTC
- GLS (glutaminase): DTC
- NFE2L2 (NFE2 like bZIP transcription factor 2): DTC
- BAZ2B (bromodomain adjacent to zinc finger domain 2B): DTC
